Set: amoxicillin BOSS
Species: Homo sapiens
Database: Enrichr library DSigDB
Set type: genes related to a drug: targets, kinase assay hits, perturbation signatures and literature links
Resource: http://tanlab.ucdenver.edu/DSigDB/DSigDBv1.0/

Genes (34):
ACACA, CYP1A2, REG3A, VIM, CYP2C9, IL6, REM1, CSH1, MOXD1, CD8A, CYLD, SLC7A1, CYP3A4, BBS9, PLXNA3, SUMF2, KSR1, SNRPB, CYP2C8, DHDDS, SLC9A6, POLK, CYP2C19, PSIP1, EFEMP2,
CYP2D6, ATP4A, CCL7, CSF2, BID, POLH, ST11, SERPINF2, AMBP
